# TERT Activation in Cancer

Organism: Homo sapiens
Source: Enrichr library Elsevier Pathway Collection
Set type: genes taking part in a curated pathway
Resource: http://www.transgene.ru/disease-pathways/

Genes (37):
- CEBPA (CCAAT enhancer binding protein alpha)
- CEBPB (CCAAT enhancer binding protein beta)
- CNTN2 (contactin 2)
- CTNNB1 (catenin beta 1)
- E2F1 (E2F transcription factor 1)
- EP300 (EP300 lysine acetyltransferase)
- ESR1 (estrogen receptor 1)
- ETS1 (ETS proto-oncogene 1, transcription factor)
- ETS2 (ETS proto-oncogene 2, transcription factor)
- GLI1 (GLI family zinc finger 1)
- HBX
- HOXA7 (homeobox A7)
- HPV16-E6
- HPV16-E7
- KLF4 (KLF transcription factor 4)
- MAX (MYC associated transcriptional regulator X)
- MYC (MYC proto-oncogene, bHLH transcription factor)
- MYCN (MYCN proto-oncogene, bHLH transcription factor)
- NFATC2 (nuclear factor of activated T cells 2)
- NFKB1 (nuclear factor kappa B subunit 1)
- NFKB2 (nuclear factor kappa B subunit 2)
- NFX1 (nuclear transcription factor, X-box binding 1)
- ORF73
- PAX8 (paired box 8)
- PDLIM7 (PDZ and LIM domain 7)
- RB1 (RB transcriptional corepressor 1)
- REL (REL proto-oncogene, NF-kB subunit)
- SAP25 (Sin3A associated protein 25)
- SAP30 (Sin3A associated protein 30)
- SP1 (Sp1 transcription factor)
- STAT3 (signal transducer and activator of transcription 3)
- TERT (telomerase reverse transcriptase)
- TP53 (tumor protein p53)
- UBE3A (ubiquitin protein ligase E3A)
- UL123
- USF1 (upstream transcription factor 1)
- USF2 (upstream transcription factor 2, c-fos interacting)
